FGFR1OP2
Homo sapiens, miEAA, miRTarBase mature

microRNAs (34):
hsa-miR-1200 hsa-miR-1304-3p hsa-miR-1915-3p hsa-miR-3127-3p hsa-miR-3156-3p hsa-miR-3187-3p hsa-miR-361-5p hsa-miR-3663-5p hsa-miR-378a-5p hsa-miR-4284 hsa-miR-4301 hsa-miR-4638-5p hsa-miR-4701-5p hsa-miR-4716-5p hsa-miR-4726-3p hsa-miR-4772-3p hsa-miR-4781-3p hsa-miR-515-5p hsa-miR-519d-5p hsa-miR-519e-5p hsa-miR-532-3p hsa-miR-548s hsa-miR-5695 hsa-miR-588 hsa-miR-6131
hsa-miR-6741-3p hsa-miR-6756-3p hsa-miR-6764-5p hsa-miR-6840-3p hsa-miR-6843-3p hsa-miR-6848-3p hsa-miR-6859-3p hsa-miR-6890-3p hsa-miR-711
